COPII vesicle coating (GO:0048208)
Mus musculus, miEAA, GO Annotations indirect mature

microRNAs (5):
- mmu-miR-1192
- mmu-miR-207
- mmu-miR-24-3p
- mmu-miR-340-5p
- mmu-miR-495-3p
